# 6-phosphofructo-2-kinase/fructose-2,6-biphosphatase complex

Organism: Canis lupus familiaris
Source: Gene Ontology annotations
Aspect: cellular component
Evidence codes: IBA biological aspect of ancestor; IEA electronic annotation

A homodimeric, bifunctional enzyme complex which catalyzes the synthesis and degradation of fructose 2,6-bisphosphate, and is required for both glycolysis and gluconeogenesis.

Genes annotated directly (1):
- PFKFB1 (6-phosphofructo-2-kinase/fructose-2,6-biphosphatase 1): part of, IBA; IEA

Identifier: GO:0043540
Parent terms: is a transferase complex, transferring phosphorus-containing groups; part of cytosol
